Organism: Homo sapiens
Source: Probes & Drugs

Targets (6):
- PARP1 (poly(ADP-ribose) polymerase 1): cellular pActivity 9.0
- PARP2 (poly(ADP-ribose) polymerase 2): cellular pActivity 7.72
- PARP3 (poly(ADP-ribose) polymerase family member 3): biochemical pActivity 7.34
- PARP6 (poly(ADP-ribose) polymerase family member 6): cellular pActivity 6.19
- TNKS (tankyrase): biochemical pActivity 6.65
- TNKS2 (tankyrase 2): biochemical pActivity 6.65

Compound: AZ9482
